# OSI-027

Organism: Homo sapiens
Source: Probes & Drugs

Targets (20):
- ACVR1B (activin A receptor type 1B): biochemical pActivity 6.26
- BMPR2 (bone morphogenetic protein receptor type 2): biochemical pActivity 5.68
- CSNK2A2 (casein kinase 2 alpha 2): biochemical pActivity 5.79
- FECH (ferrochelatase): biochemical pActivity 4.9
- MAP2K5 (mitogen-activated protein kinase kinase 5): biochemical pActivity 5.31
- MAPK10 (mitogen-activated protein kinase 10): biochemical pActivity 5.79
- MAPKAP1 (MAPK associated protein 1): cellular pActivity 7.19
- MLST8 (MTOR associated protein MLST8): cellular pActivity 7.66
- MTOR (mechanistic target of rapamycin kinase): inhibitor; biochemical pActivity 8.4; cellular pActivity 6.0; drug target
- NLK (nemo like kinase): biochemical pActivity 5.48
- NQO2 (N-ribosyldihydronicotinamide:quinone dehydrogenase 2): biochemical pActivity 5.86
- PIK3CA (phosphatidylinositol-4,5-bisphosphate 3-kinase catalytic subunit alpha): biochemical pActivity 5.89
- PIK3CG (phosphatidylinositol-4,5-bisphosphate 3-kinase catalytic subunit gamma): biochemical pActivity 6.38
- PIP4K2C (phosphatidylinositol-5-phosphate 4-kinase type 2 gamma): biochemical pActivity 5.3
- PRKDC (protein kinase, DNA-activated, catalytic subunit): biochemical pActivity 6.0; cellular pActivity 4.52
- RET (ret proto-oncogene): biochemical pActivity 7.24
- RICTOR (RPTOR independent companion of MTOR complex 2): cellular pActivity 7.19
- RIPK2 (receptor interacting serine/threonine kinase 2): biochemical pActivity 5.93
- RPTOR (regulatory associated protein of MTOR complex 1): cellular pActivity 7.66
- TGFBR1 (transforming growth factor beta receptor 1): biochemical pActivity 6.11
